Organism: Dictyostelium discoideum
Source: Gene Ontology annotations
Aspect: molecular function
Evidence codes: IPI physical interaction

Genes annotated directly (2):
- rab8A: enables, IPI with DDB_G0280955 PMID:18636095
- rab11A: enables, IPI with DDB_G0280955 PMID:18636095; IPI with cnrF PMID:24335649

GO term: GTPase activating protein binding
Binding to a GTPase activating protein.
Identifier: GO:0032794
Synonyms: GAP binding
Parent terms: is a protein binding
